Phenotype: abnormal neurotransmitter secretion
Species: Mus musculus
Database: Mouse Genome Informatics, Mammalian Phenotype annotations of single-gene genotypes
Description: anomaly in the production or release of endogenous signaling molecules into a synaptic cleft; neurotransmitters are released on excitation from the axon terminal of a presynaptic neuron of the central or peripheral nervous system and travel across the synaptic cleft to either excite or inhibit the target cell
Identifier: MP:0005445
Synonyms: abnormal neurotransmitter release; abnormal synaptic release
Parent terms: is a abnormal synaptic transmission
Child terms with annotated genes: decreased neurotransmitter release (25); abnormal synaptic glutamate release (14); abnormal synaptic acetylcholine release (7); abnormal synaptic norepinephrine release (5); increased neurotransmitter release (4); abnormal synaptic dopamine release (9); abnormal synaptic vesicle exocytosis (7)

Genes whose perturbation gives this phenotype (14):
- Syt1 (synaptotagmin I): Syt1<tm1Sud>/Syt1<tm1Sud> PMID:7954835; Syt1<tm3Sud>/Syt1<tm3Sud> PMID:11242035
- Stxbp1 (syntaxin binding protein 1): Stxbp1<tm1Sud>/Stxbp1<tm1Sud> PMID:10657302
- Nrtn (neurturin): Nrtn<tm1Jmi>/Nrtn<tm1Jmi> PMID:12668632
- Rab3gap1 (RAB3 GTPase activating protein subunit 1): Rab3gap1<tm1Tkss>/Rab3gap1<tm1Tkss> PMID:16782817
- Gfra1 (glial cell line derived neurotrophic factor family receptor alpha 1): Gfra1<tm1Jmi>/Gfra1<+> PMID:12668632
- Syn1 (synapsin I): Syn1<tm1Pggd>/Syn1<tm1Pggd> PMID:7568108
- Slc6a1 (solute carrier family 6 (neurotransmitter transporter, GABA), member 1): Slc6a1<tm1Lst>/Slc6a1<tm1Lst> PMID:12815026
- Syt2 (synaptotagmin II): Syt2<tm1Sud>/Syt2<tm1Sud> PMID:17192432
- Ret (ret proto-oncogene): Ret<tm1Cos>/Ret<+> PMID:12668632
- Slc18a2 (solute carrier family 18 (vesicular monoamine), member 2): Slc18a2<tm1Edw>/Slc18a2<tm1Edw> PMID:15496457; Slc18a2<tm1Edw>/Slc18a2<tm1Edw> PMID:9427250; Slc18a2<tm1Mca>/Slc18a2<+> PMID:9427251
- Entpd1 (ectonucleoside triphosphate diphosphohydrolase 1): Entpd1<tm1Djp>/Entpd1<tm1Djp> PMID:17565006
- Mapk9 (mitogen-activated protein kinase 9): Mapk9<tm1Mka>/Mapk9<tm1Mka> PMID:15816869
- Usp14 (ubiquitin specific peptidase 14): Usp14<ax-J>/Usp14<ax-J> PMID:12368914
- Gdnf (glial cell line derived neurotrophic factor): Gdnf<tm1Rosl>/Gdnf<+> PMID:12668632

Further genes annotated to more specific terms (55):
- Adgrl1 (adhesion G protein-coupled receptor L1)
- Adra2a (adrenergic receptor, alpha 2a)
- Ap3d1 (adaptor-related protein complex 3, delta 1 subunit)
- Ap3m2 (adaptor-related protein complex 3, mu 2 subunit)
- Cacna1a (calcium channel, voltage-dependent, P/Q type, alpha 1A subunit)
- Cacna2d2 (calcium channel, voltage-dependent, alpha 2/delta subunit 2)
- Cbarp (calcium channel, voltage-dependent, beta subunit associated regulatory protein)
- Cdh2 (cadherin 2)
- Chat (choline O-acetyltransferase)
- Chrd (chordin)
- Chrm5 (cholinergic receptor, muscarinic 5)
- Chrna4 (cholinergic receptor, nicotinic, alpha polypeptide 4)
- Clrn1 (clarin 1)
- Clta (clathrin light chain A)
- Cm (coloboma deletion region)
- Col13a1 (collagen, type XIII, alpha 1)
- Dlg4 (discs large MAGUK scaffold protein 4)
- Drg2 (developmentally regulated GTP binding protein 2)
- Eef1a2 (eukaryotic translation elongation factor 1 alpha 2)
- Elovl4 (ELOVL fatty acid elongase 4)
- Gdi1 (GDP dissociation inhibitor 1)
- Hrh3 (histamine receptor H3)
- Ip6k1 (inositol hexaphosphate kinase 1)
- Kcnj6 (potassium inwardly-rectifying channel, subfamily J, member 6)
- Lrrk2 (leucine-rich repeat kinase 2)
- Mapk8ip2 (mitogen-activated protein kinase 8 interacting protein 2)
- Nos1 (nitric oxide synthase 1, neuronal)
- Nos3 (nitric oxide synthase 3, endothelial cell)
- Nr2f6 (nuclear receptor subfamily 2, group F, member 6)
- Nrxn1 (neurexin I)
- Oprk1 (opioid receptor, kappa 1)
- Pclo (piccolo (presynaptic cytomatrix protein))
- Ppfia3 (protein tyrosine phosphatase, receptor type, f polypeptide (PTPRF), interacting protein (liprin), alpha 3)
- Prmt8 (protein arginine N-methyltransferase 8)
- Rbfox3 (RNA binding protein, fox-1 homolog (C. elegans) 3)
- Rora (RAR-related orphan receptor alpha)
- Setd1a (SET domain containing 1A)
- Slc17a8 (solute carrier family 17 (sodium-dependent inorganic phosphate cotransporter), member 8)
- Slc18a3 (solute carrier family 18 (vesicular monoamine), member 3)
- Slc1a3 (solute carrier family 1 (glial high affinity glutamate transporter), member 3)
- Slc25a12 (solute carrier family 25 (mitochondrial carrier, Aralar), member 12)
- Slc32a1 (solute carrier family 32 (GABA vesicular transporter), member 1)
- Slc5a7 (solute carrier family 5 (choline transporter), member 7)
- Slc6a3 (solute carrier family 6 (neurotransmitter transporter, dopamine), member 3)
- Slc9a9 (solute carrier family 9 (sodium/hydrogen exchanger), member 9)
- Snap25 (synaptosomal-associated protein 25)
- Sstr1 (somatostatin receptor 1)
- Sstr2 (somatostatin receptor 2)
- St3gal5 (ST3 beta-galactoside alpha-2,3-sialyltransferase 5)
- Stxbp5l (syntaxin binding protein 5-like)
- Tac2 (tachykinin 2)
- Tafa5 (TAFA chemokine like family member 5)
- Uchl1 (ubiquitin carboxy-terminal hydrolase L1)
- Unc13a (unc-13 homolog A)
- Vamp2 (vesicle-associated membrane protein 2)
